GO term: inner mitochondrial membrane protein complex
Species: Mus musculus
Database: Gene Ontology annotations
Description: Any protein complex that is part of the inner mitochondrial membrane.
Identifier: GO:0098800
Parent terms: is a membrane protein complex; is a mitochondrial protein-containing complex; part of mitochondrial inner membrane
Child terms with annotated genes: PAM complex, Tim23 associated import motor (6); TIM23 mitochondrial import inner membrane translocase complex (12); m-AAA complex (3); heterotetrameric polyprenyl diphosphate synthase complex (2); mitochondrial prohibitin complex (2); mitochondrial inner membrane peptidase complex (2); TIM22 mitochondrial import inner membrane insertion complex (7); MICOS complex (9); MIB complex (1); mitochondrial complex I intermediate assembly complex (5); uniplex complex (6); mitochondrial pyruvate carrier complex (1)
Aspect: cellular component
Evidence codes: IBA biological aspect of ancestor; IDA direct assay; IEA electronic annotation; ISO sequence orthology

Genes annotated directly (3):
- Dnajc19 (DnaJ heat shock protein family (Hsp40) member C19): part of, IDA PMID:24856930
- Mpc2 (mitochondrial pyruvate carrier 2): part of, IBA; IEA; ISO
- Phb2 (prohibitin 2): part of, IDA PMID:24856930

Further genes annotated to more specific terms (46):
- Acad9 (acyl-Coenzyme A dehydrogenase family, member 9)
- Afg3l1 (AFG3-like AAA ATPase 1)
- Afg3l2 (AFG3-like AAA ATPase 2)
- Agk (acylglycerol kinase)
- Apoo (apolipoprotein O)
- Apool (apolipoprotein O-like)
- Chchd10 (coiled-coil-helix-coiled-coil-helix domain containing 10)
- Chchd3 (coiled-coil-helix-coiled-coil-helix domain containing 3)
- Chchd6 (coiled-coil-helix-coiled-coil-helix domain containing 6)
- Dnajc11 (DnaJ heat shock protein family (Hsp40) member C11)
- Dnajc15 (DnaJ heat shock protein family (Hsp40) member C15)
- Ecsit (ECSIT signalling integrator)
- Grpel1 (GrpE-like 1, mitochondrial)
- Grpel2 (GrpE-like 2, mitochondrial)
- Immp1l (IMP1 inner mitochondrial membrane peptidase-like (S. cerevisiae))
- Immp2l (IMP2 inner mitochondrial membrane peptidase-like (S. cerevisiae))
- Immt (inner membrane protein, mitochondrial)
- Mcu (mitochondrial calcium uniporter)
- Mcub (mitochondrial calcium uniporter dominant negative beta subunit)
- Micos10 (mitochondrial contact site and cristae organizing system subunit 10)
- Micos13 (mitochondrial contact site and cristae organizing system subunit 13)
- Micu1 (mitochondrial calcium uptake 1)
- Micu2 (mitochondrial calcium uptake 2)
- Micu3 (mitochondrial calcium uptake family, member 3)
- Ndufaf1 (NADH:ubiquinone oxidoreductase complex assembly factor 1)
- Pam16 (presequence translocase-asssociated motor 16)
- Pdss1 (prenyl (solanesyl) diphosphate synthase, subunit 1)
- Pdss2 (prenyl (solanesyl) diphosphate synthase, subunit 2)
- Phb1 (prohibitin 1)
- Romo1 (reactive oxygen species modulator 1)
- Smdt1 (single-pass membrane protein with aspartate rich tail 1)
- Spg7 (SPG7, paraplegin matrix AAA peptidase subunit)
- Timm10 (translocase of inner mitochondrial membrane 10)
- Timm10b (translocase of inner mitochondrial membrane 10B)
- Timm17a (translocase of inner mitochondrial membrane 17a)
- Timm17b (translocase of inner mitochondrial membrane 17b)
- Timm21 (translocase of inner mitochondrial membrane 21)
- Timm22 (translocase of inner mitochondrial membrane 22)
- Timm23 (translocase of inner mitochondrial membrane 23)
- Timm29 (translocase of inner mitochondrial membrane 29)
- Timm44 (translocase of inner mitochondrial membrane 44)
- Timm50 (translocase of inner mitochondrial membrane 50)
- Timm9 (translocase of inner mitochondrial membrane 9)
- Tmem126b (transmembrane protein 126B)
- Tmem186 (transmembrane protein 186)
- Trmt10b (tRNA methyltransferase 10B)
